Compound: (-)-stepholidine
Species: Homo sapiens
Database: Probes & Drugs

Targets (7):
- DRD2 (dopamine receptor D2): antagonist; biochemical pActivity 7.94; cellular pActivity 7.12
- ADRA1A (adrenoceptor alpha 1A): biochemical pActivity 5.65
- DRD3 (dopamine receptor D3): biochemical pActivity 7.52; cellular pActivity 7.28
- F3 (coagulation factor III, tissue factor): cellular pActivity 6.98
- DRD4 (dopamine receptor D4): biochemical pActivity 5.84; cellular pActivity 5.43
- DRD1 (dopamine receptor D1): antagonist; biochemical pActivity 8.29; cellular pActivity 8.22
- DRD5 (dopamine receptor D5): antagonist; biochemical pActivity 8.24; cellular pActivity 8.36
